DGIdb Drug Targets 2026
Organism: Homo sapiens
Source: Harmonizome
Sets of proteins targeted by drugs by data aggregation

HYDROXYCHLOROQUINE SULFATE: TLR7, TLR9
AZD-4017: HSD11B1
T‐495: CHRM1
THYROTROPIN: TSHR
LEVAMISOLE HYDROCHLORIDE: TGM2, CYP2B6
COAGULATION FACTOR VIIA (RECOMBINANT)-JNCW: F7
CEP-7055: FLT4, FLT1, KDR
NVP-BHG712 ISOMER: EPHB4, DDR1, EPHA2
COMPOUND 4 [PMID: 24432870]: PAK6, PAK3, PAK5, PAK2, PAK1, PAK4
JNJ-17156516: CCKAR
COMPOUND 1754-31 [PMID: 23788657]: FPR2
EGFR INHIBITOR 57: EGFR
TETRAETHYLAMMONIUM CHLORIDE: GNAS
SY-589: POLQ
JAK3 INHIBITOR IV: TGM2, JAK1, JAK3
[3H]AMPA: GRIA4, GRIA3, GRIA1, GRIA2, EHMT2
LEVOCABASTINE: NTSR2, HRH1
JNJ-39319202: UTS2R
[18F]FITM: GRM1
[125I]KISSPEPTIN-13 (HUMAN): KISS1R
ALVIMOPAN ANHYDROUS: OPN4, OPRM1, OPRD1, OPRK1
MOXIFLOXACIN HYDROCHLORIDE: CCL18
COMPOUND 7U [PMID: 24775305]: LGMN
CPG OLIGODEOXYNUCLEOTIDE TLR9 AGONIST DV281: TLR9
CANGRELOR: P2RY12, P2RY13
L-363,301: SSTR3, SSTR5, SSTR2
JNJ 7777120: HRH4
LACTOSE, ANHYDROUS: LGALS9, LGALS8, LGALS3
COMPOUND 39 [PMID: 40643363]: RPS6KA6, MAP2K4
CILASTATIN: DPEP1
